# Muscle weakness (part 1 of 2)

Organism: Homo sapiens
Source: Human Phenotype Ontology gene annotations
Further genes annotated only to more specific terms: 578

Reduced strength of muscles.

Genes with this phenotype in their diseases (540):
- AAAS: triple-A syndrome (OMIM:231550)
- AARS2: leukoencephalopathy, progressive, with ovarian failure (OMIM:615889, 2/6)
- ABCA2: intellectual developmental disorder with poor growth and with or without seizures or ataxia (OMIM:618808, 1/3)
- ABCC8: DEND syndrome (ORPHA:79134, frequent); diabetes mellitus, permanent neonatal 3 (OMIM:618857, 1/1)
- ABHD5: Dorfman-Chanarin disease (OMIM:275630)
- ACAD9: acyl-CoA dehydrogenase 9 deficiency (OMIM:611126)
- ACADVL: very long chain acyl-CoA dehydrogenase deficiency (OMIM:201475)
- ACTN2: myopathy, congenital, with structured cores and z-line abnormalities (OMIM:618654)
- ACY1 (aminoacylase 1): aminoacylase 1 deficiency (OMIM:609924)
- ADA2: Sneddon syndrome (ORPHA:820, frequent)
- ADK: adenosine kinase deficiency (OMIM:614300, 2/2)
- ADPRS: neurodegeneration, childhood-onset, stress-induced, with variable ataxia and seizures (OMIM:618170)
- AGK: Sengers syndrome (OMIM:212350)
- AGL: glycogen storage disease III (OMIM:232400)
- AGTPBP1: neurodegeneration, childhood-onset, with cerebellar atrophy (OMIM:618276, 13/13); Pontocerebellar hypoplasia type 1 (ORPHA:2254, very frequent)
- AHCY: S-adenosylhomocysteine hydrolase deficiency (ORPHA:88618, occasional)
- AIFM1: severe X-linked mitochondrial encephalomyopathy (OMIM:300816, 2/2); Charcot-Marie-Tooth disease X-linked recessive 4 (OMIM:310490)
- ALAD: Porphyria due to ALA dehydratase deficiency (ORPHA:100924, frequent)
- ALAS2: X-linked sideroblastic anemia (ORPHA:75563, very frequent)
- ALDH18A1: Autosomal dominant spastic paraplegia type 9A (ORPHA:447753, occasional); Autosomal recessive spastic paraplegia type 9B (ORPHA:447760, frequent)
- ALDOA: glycogen storage disease due to aldolase A deficiency (OMIM:611881, 1/1); Glycogen storage disease due to aldolase A deficiency (ORPHA:57, frequent)
- ALS2: Juvenile primary lateral sclerosis (ORPHA:247604, very frequent); amyotrophic lateral sclerosis type 2, juvenile (OMIM:205100, 1/3); Juvenile amyotrophic lateral sclerosis (ORPHA:300605, very frequent); 1 more
- AMPD1: myopathy due to myoadenylate deaminase deficiency (OMIM:615511, 11/11)
- ANK1 (ankyrin 1): Hereditary spherocytosis (ORPHA:822, frequent)
- ANOS1: Kallmann syndrome (ORPHA:478, occasional)
- AP2S1: familial hypocalciuric hypercalcemia 3 (OMIM:600740, occasional)
- APTX: ataxia, early-onset, with oculomotor apraxia and hypoalbuminemia (OMIM:208920)
- ARSA: Metachromatic leukodystrophy, adult form (ORPHA:309271, frequent); Metachromatic leukodystrophy, juvenile form (ORPHA:309263, frequent); Metachromatic leukodystrophy, late infantile form (ORPHA:309256, frequent)
- ASCC1: spinal muscular atrophy with congenital bone fractures 2 (OMIM:616867, 2/2)
- ASL: Argininosuccinic aciduria (ORPHA:23, occasional)
- ATG7: spinocerebellar ataxia, autosomal recessive 31 (OMIM:619422, 5/11)
- ATL1: Hereditary sensory and autonomic neuropathy type 1 (ORPHA:36386, very frequent)
- ATL3: Hereditary sensory and autonomic neuropathy type 1 (ORPHA:36386, very frequent)
- ATP13A2: CLN12 disease (ORPHA:314632, occasional); Juvenile amyotrophic lateral sclerosis (ORPHA:300605, very frequent)
- ATP1A2: Familial or sporadic hemiplegic migraine (ORPHA:569, very frequent)
- ATP1A3: cerebellar ataxia-areflexia-pes cavus-optic atrophy-sensorineural hearing loss syndrome (OMIM:601338, 10/10); Cerebellar ataxia-areflexia-pes cavus-optic atrophy-sensorineural hearing loss syndrome (ORPHA:1171, very frequent)
- ATP5F1A: Isolated ATP synthase deficiency (ORPHA:254913, frequent)
- ATP5F1D: mitochondrial complex V (ATP synthase) deficiency, nuclear type 5 (OMIM:618120, 1/2); Isolated ATP synthase deficiency (ORPHA:254913, frequent)
- ATP5F1E: Isolated ATP synthase deficiency (ORPHA:254913, frequent)
- ATP5MK: Isolated ATP synthase deficiency (ORPHA:254913, frequent)
- ATP5PO: Isolated ATP synthase deficiency (ORPHA:254913, frequent)
- ATP6V1B1 (ATPase H+ transporting V1 subunit B1): renal tubular acidosis, distal, 2, with progressive sensorineural hearing loss (OMIM:267300, 3/3)
- ATP6V1E1: autosomal recessive cutis laxa type 2C (OMIM:617402, 1/2)
- ATP7A: Menkes disease (ORPHA:565, frequent)
- ATP9A: neurodevelopmental disorder with poor growth and behavioral abnormalities (OMIM:620242, 3/3)
- ATPAF2 (ATP synthase mitochondrial F1 complex assembly factor 2): Isolated ATP synthase deficiency (ORPHA:254913, frequent)
- ATRX: Cushing disease (ORPHA:96253, frequent)
- ATXN1: spinocerebellar ataxia type 1 (OMIM:164400, 1/5)
- ATXN7: Spinocerebellar ataxia type 7 (ORPHA:94147, frequent)
- B3GALNT2: Walker-Warburg syndrome (ORPHA:899, very frequent)
- B4GALNT1: Autosomal recessive spastic paraplegia type 26 (ORPHA:101006, frequent)
- B4GAT1: Walker-Warburg syndrome (ORPHA:899, very frequent)
- BCOR: Acute promyelocytic leukemia (ORPHA:520, frequent)
- BCS1L: mitochondrial complex III deficiency nuclear type 1 (OMIM:124000)
- BET1: muscular dystrophy, congenital, with rapid progression (OMIM:254100)
- BMP6: Symptomatic form of HFE-related hemochromatosis (ORPHA:465508, occasional)
- BOLA3: multiple mitochondrial dysfunctions syndrome 2 (OMIM:614299)
- BORCS8: neurodegeneration, infantile-onset, with optic atrophy and brain abnormalities (OMIM:620987, 3/3)
- BRAF: Cushing disease (ORPHA:96253, frequent); Noonan syndrome (ORPHA:648, very frequent)
- BRCC3: Moyamoya angiopathy-short stature-facial dysmorphism-hypergonadotropic hypogonadism syndrome (ORPHA:280679, occasional)
- BSND: Bartter syndrome type 4 (ORPHA:89938, frequent)
- C19orf12 (chromosome 19 open reading frame 12): hereditary spastic paraplegia 43 (OMIM:615043, 4/4)
- C9orf72: frontotemporal dementia and/or amyotrophic lateral sclerosis 1 (OMIM:105550)
- CACNA1A: Familial or sporadic hemiplegic migraine (ORPHA:569, very frequent); episodic ataxia type 2 (OMIM:108500)
- CACNA1S: hypokalemic periodic paralysis, type 1 (OMIM:170400); Thyrotoxic Periodic Paralysis (OMIM:188580)
- CASK: syndromic X-linked intellectual disability Najm type (OMIM:300749)
- CASP2: intellectual developmental disorder, autosomal recessive 80, with variant lissencephaly (OMIM:620653, 1/3)
- CASQ1: myopathy due to calsequestrin and SERCA1 protein overload (OMIM:616231, 1/10)
- CAV1: Diffuse cutaneous systemic sclerosis (ORPHA:220393, frequent)
- CAVIN1: congenital generalized lipodystrophy type 4 (OMIM:613327, 3/5)
- CBL (Cbl proto-oncogene): Noonan syndrome (ORPHA:648, very frequent)
- CCDC141: Kallmann syndrome (ORPHA:478, occasional)
- CCDC78: congenital myopathy with internal nuclei and atypical cores (OMIM:614807, 5/5)
- CCM2: Familial cerebral cavernous malformation (ORPHA:221061, frequent)
- CCN2: Diffuse cutaneous systemic sclerosis (ORPHA:220393, frequent)
- CCN6: progressive pseudorheumatoid arthropathy of childhood (OMIM:208230); Progressive pseudorheumatoid dysplasia (ORPHA:1159, frequent)
- CCNF: frontotemporal dementia and/or amyotrophic lateral sclerosis 5 (OMIM:619141)
- CCR6: Diffuse cutaneous systemic sclerosis (ORPHA:220393, frequent)
- CD4 (CD4 molecule): Whipple disease (ORPHA:3452, occasional)
- CDC73: Parathyroid carcinoma (ORPHA:143, occasional); Hyperparathyroidism-jaw tumor syndrome (ORPHA:99880, occasional)
- CDH23: Cushing disease (ORPHA:96253, frequent)
- CDKN2A: Adrenocortical carcinoma (ORPHA:1501, frequent)
- CEP126: Monomelic amyotrophy (ORPHA:65684, very frequent)
- CFL2: nemaline myopathy 7 (OMIM:610687, 2/2)
- CHCHD10: lower motor neuron syndrome with late-adult onset (OMIM:615048, 5/5)
- CHD7: Kallmann syndrome (ORPHA:478, occasional)
- CHKB: megaconial type congenital muscular dystrophy (OMIM:602541, 15/15)
- CHRNB1: congenital myasthenic syndrome 2C (OMIM:616314)
- CHRND: congenital myasthenic syndrome 3B (OMIM:616322)
- CHRNE: congenital myasthenic syndrome 4B (OMIM:616324)
- CHST14: Musculocontractural Ehlers-Danlos syndrome (ORPHA:2953, very frequent)
- CLCN1: myotonia congenita, autosomal recessive (OMIM:255700, 2/2)
- CLCN2: Familial hyperaldosteronism type II (ORPHA:404, occasional)
- CLCNKA: Bartter syndrome type 4 (ORPHA:89938, frequent)
- CLCNKB: Gitelman syndrome (ORPHA:358, frequent); Bartter syndrome type 4 (ORPHA:89938, frequent)
- CLDN16: renal hypomagnesemia 3 (OMIM:248250, 1/1)
- CNNM2: renal hypomagnesemia 6 (OMIM:613882, 1/4)
- CNTN1: Compton-North congenital myopathy (OMIM:612540, 16/16)
- COL12A1: Bethlem myopathy 2 (OMIM:616471, 5/5); Bethlem muscular dystrophy (ORPHA:610, very frequent); Ullrich congenital muscular dystrophy (ORPHA:75840, frequent)
- COL13A1: Synaptic congenital myasthenic syndrome (ORPHA:98915, occasional)
- COL1A1 (collagen type I alpha 1 chain): Classical Ehlers-Danlos syndrome (ORPHA:287, frequent)
- COL4A1: Walker-Warburg syndrome (ORPHA:899, very frequent)
- COL5A1: Classical Ehlers-Danlos syndrome (ORPHA:287, frequent)
- COL5A2 (collagen type V alpha 2 chain): Classical Ehlers-Danlos syndrome (ORPHA:287, frequent)
- COL6A1: Bethlem muscular dystrophy (ORPHA:610, very frequent); Ullrich congenital muscular dystrophy (ORPHA:75840, frequent)
- COL6A2: Ullrich congenital muscular dystrophy 1B (OMIM:620727, 1/1); Bethlem muscular dystrophy (ORPHA:610, very frequent); Ullrich congenital muscular dystrophy (ORPHA:75840, frequent)
- COL6A3: Bethlem myopathy 1C (OMIM:620726, 2/2); Bethlem muscular dystrophy (ORPHA:610, very frequent); Ullrich congenital muscular dystrophy (ORPHA:75840, frequent)
- COL9A1: Multiple epiphyseal dysplasia due to collagen 9 anomaly (ORPHA:166002, very rare)
- COL9A2: Multiple epiphyseal dysplasia due to collagen 9 anomaly (ORPHA:166002, very rare)
- COL9A3: Multiple epiphyseal dysplasia due to collagen 9 anomaly (ORPHA:166002, very rare)
- COLQ: Synaptic congenital myasthenic syndrome (ORPHA:98915, occasional)
- COQ4: neonatal encephalomyopathy-cardiomyopathy-respiratory distress syndrome (OMIM:616276, 1/1)
- COQ6: Full schwannomatosis (ORPHA:93921, occasional)
- COQ7: primary coenzyme Q10 deficiency 8 (OMIM:616733)
- COX10: mitochondrial complex IV deficiency, nuclear type 3 (OMIM:619046, 1/1)
- COX6A2: mitochondrial complex IV deficiency, nuclear type 18 (OMIM:619062, 2/2)
- COX6B1: mitochondrial complex IV deficiency, nuclear type 7 (OMIM:619051, 2/2)
- CPLANE1 (ciliogenesis and planar polarity effector complex subunit 1): Monomelic amyotrophy (ORPHA:65684, very frequent)
- CPT2: Carnitine palmitoyl transferase II deficiency, myopathic form (ORPHA:228302, frequent); Carnitine palmitoyl transferase II deficiency, severe infantile form (ORPHA:228305, frequent); Late-Onset Carnitine Palmitoyltransferase II Deficiency (OMIM:255110, 17/28)
- CRPPA: autosomal recessive limb-girdle muscular dystrophy type 2U (OMIM:616052); Walker-Warburg syndrome (ORPHA:899, very frequent)
- CTNNB1: Adrenocortical carcinoma (ORPHA:1501, frequent)
- CYP11B1: Familial hyperaldosteronism type I (ORPHA:403, occasional)
- CYP11B2: Familial hyperaldosteronism type I (ORPHA:403, occasional)
- CYP27B1: vitamin D-dependent rickets, type 1A (OMIM:264700, 1/1); Hypocalcemic vitamin D-dependent rickets (ORPHA:289157, very frequent)
- CYP2R1: vitamin D hydroxylation-deficient rickets, type 1B (OMIM:600081); Hypocalcemic vitamin D-dependent rickets (ORPHA:289157, very frequent)
- D2HGDH: D-2-hydroxyglutaric aciduria 1 (OMIM:600721)
- DAG1: Walker-Warburg syndrome (ORPHA:899, very frequent)
- DARS2: leukoencephalopathy with brain stem and spinal cord involvement-high lactate syndrome (OMIM:611105)
- DCC: Kallmann syndrome (ORPHA:478, occasional)
- DCTN1: amyotrophic lateral sclerosis type 1 (OMIM:105400)
- DKK1: Arnold-Chiari malformation type I (ORPHA:268882, occasional)
- DMD: Duchenne muscular dystrophy (OMIM:310200, 1/1); Becker muscular dystrophy (ORPHA:98895, frequent); Becker muscular dystrophy (OMIM:300376)
- DMP1: Autosomal recessive hypophosphatemic rickets (ORPHA:289176)
- DMPK: myotonic dystrophy type 1 (OMIM:160900)
- DNA2: mitochondrial DNA deletion syndrome with progressive myopathy (OMIM:615156, 1/4)
- DNAJC19: Dilated cardiomyopathy with ataxia (ORPHA:66634, very rare); 3-methylglutaconic aciduria type 5 (OMIM:610198)
- DPM3: DPM3-CDG (ORPHA:263494, frequent); DPM3-congenital disorder of glycosylation (OMIM:612937, 1/1)
- DSE: Musculocontractural Ehlers-Danlos syndrome (ORPHA:2953, very frequent)
- DST: lethal congenital contracture syndrome 12 (OMIM:621511, 1/1)
- DTNA: myopathy with myalgia, increased serum creatine kinase, and with or without episodic rhabdomyolysis 2 (OMIM:620971, 3/12)
- DUSP6: Kallmann syndrome (ORPHA:478, occasional)
- EHHADH: Primary Fanconi renotubular syndrome (ORPHA:3337, frequent)
- EIF2AK3: Wolcott-Rallison syndrome (ORPHA:1667, occasional)
- ELFN1: Dursun-Ozgul neurodevelopmental syndrome (OMIM:621344, 4/8)
- EMX2: Kallmann syndrome (ORPHA:478, occasional)
- ENPP1: Autosomal recessive hypophosphatemic rickets (ORPHA:289176)
- EPB42: Hereditary spherocytosis (ORPHA:822, frequent)
- ERCC6: Cockayne syndrome type 2 (OMIM:133540)
- ERCC8: Cockayne syndrome type 1 (OMIM:216400)
- ERLIN1: Juvenile amyotrophic lateral sclerosis (ORPHA:300605, very frequent)
- ERLIN2: Juvenile primary lateral sclerosis (ORPHA:247604, very frequent)
- ETFA: multiple acyl-CoA dehydrogenase deficiency (OMIM:231680)
- ETFB: multiple acyl-CoA dehydrogenase deficiency (OMIM:231680)
- ETFDH: multiple acyl-CoA dehydrogenase deficiency (OMIM:231680)
- EXOC8: neurodevelopmental disorder with microcephaly, seizures, and brain atrophy (OMIM:619076, 2/3)
- EXOSC3: Pontocerebellar hypoplasia type 1 (ORPHA:2254, very frequent); pontocerebellar hypoplasia type 1B (OMIM:614678)
- EXOSC5: cerebellar ataxia, brain abnormalities, and cardiac conduction defects (OMIM:619576, 3/3)
- EXOSC8: pontocerebellar hypoplasia, type 1C (OMIM:616081, 6/11); Pontocerebellar hypoplasia type 1 (ORPHA:2254, very frequent)
- EXOSC9: pontocerebellar hypoplasia, type 1D (OMIM:618065, 1/3); Pontocerebellar hypoplasia type 1 (ORPHA:2254, very frequent)
- FAM111B: hereditary sclerosing poikiloderma with tendon and pulmonary involvement (OMIM:615704, 5/5)
- FBN1: Stiff skin syndrome (ORPHA:2833, occasional); stiff skin syndrome (OMIM:184900, occasional)
- FDX2: mitochondrial myopathy, episodic, with optic atrophy and reversible leukoencephalopathy (OMIM:251900)
- FDXR: multiple mitochondrial dysfunctions syndrome 9B (OMIM:620887, 3/3)
- FEZF1: Kallmann syndrome (ORPHA:478, occasional)
- FGF17: Kallmann syndrome (ORPHA:478, occasional)
- FGF23: Autosomal dominant hypophosphatemic rickets (ORPHA:89937, frequent)
- FGF8: Kallmann syndrome (ORPHA:478, occasional)
- FGFR1: Kallmann syndrome (ORPHA:478, occasional)
- FIP1L1 (factor interacting with PAPOLA and CPSF1): Acute promyelocytic leukemia (ORPHA:520, frequent)
- FKBP14 (FKBP prolyl isomerase 14): Ehlers-Danlos syndrome, kyphoscoliotic type, 2 (OMIM:614557, 7/7); Kyphoscoliotic Ehlers-Danlos syndrome due to FKBP22 deficiency (ORPHA:300179, frequent)
- FKRP: muscular dystrophy-dystroglycanopathy type B5 (OMIM:606612, 3/9); Walker-Warburg syndrome (ORPHA:899, very frequent)
- FKTN (fukutin): Walker-Warburg syndrome (ORPHA:899, very frequent); muscular dystrophy-dystroglycanopathy (congenital with brain and eye anomalies), type A, 4 (OMIM:253800)
- FLNC: distal myopathy with posterior leg and anterior hand involvement (OMIM:614065)
- FLRT3: Kallmann syndrome (ORPHA:478, occasional)
- FMR1: Fragile X-associated tremor/ataxia syndrome (ORPHA:93256, frequent)
- FOXC2: Lymphedema-distichiasis syndrome (ORPHA:33001, frequent)
- FOXE1: Athyreosis (ORPHA:95713, very frequent)
- FOXRED1: Isolated complex I deficiency (ORPHA:2609, very frequent)
- FUCA1: fucosidosis (OMIM:230000, 1/1)
- FUS: Juvenile amyotrophic lateral sclerosis (ORPHA:300605, very frequent)
- FXN: Friedreich ataxia (ORPHA:95, frequent)
- GAA: Glycogen storage disease due to acid maltase deficiency, infantile onset (ORPHA:308552, very frequent); glycogen storage disease II (OMIM:232300, 1/1)
- GALC: Infantile Krabbe disease (ORPHA:206436, occasional)
- GARS1: spinal muscular atrophy, infantile, James type (OMIM:619042, 2/2)
- GATM: L-Arginine:glycine amidinotransferase deficiency (ORPHA:35704, frequent); Fanconi renotubular syndrome 1 (OMIM:134600); Primary Fanconi renotubular syndrome (ORPHA:3337, frequent)
- GBE1: Adult polyglucosan body disease (ORPHA:206583, very frequent); glycogen storage disease due to glycogen branching enzyme deficiency (OMIM:232500)
- GCK: Congenital glucokinase-related hyperinsulinism (ORPHA:79299, frequent)
- GFER: Congenital cataract-progressive muscular hypotonia-hearing loss-developmental delay syndrome (ORPHA:330054)
- GFM2: Combined oxidative phosphorylation defect type 39 (ORPHA:565624, occasional)
- GJA1: Oculodentodigital dysplasia (ORPHA:2710, frequent)
- GMPPB: muscular dystrophy-dystroglycanopathy (congenital with brain and eye anomalies), type A14 (OMIM:615350, 8/8); muscular dystrophy-dystroglycanopathy type B14 (OMIM:615351, 4/4); GMPPB-related limb-girdle muscular dystrophy R19 (ORPHA:363623, occasional)
- GNE: GNE myopathy (ORPHA:602, occasional); Juvenile amyotrophic lateral sclerosis (ORPHA:300605, very frequent)
- GOSR2: muscular dystrophy, congenital, with or without seizures (OMIM:620166, 1/2)
- GPI: hemolytic anemia due to glucophosphate isomerase deficiency (OMIM:613470)
- GTPBP2 (GTP binding protein 2): Jaberi-Elahi syndrome (OMIM:617988, 2/3)
- GYG1: glycogen storage disease XV (OMIM:613507, 1/1)
- GYS1: glycogen storage disease due to muscle and heart glycogen synthase deficiency (OMIM:611556, 1/2)
- HADHA: Mitochondrial trifunctional protein deficiency (ORPHA:746, frequent)
- HADHB: Mitochondrial trifunctional protein deficiency (ORPHA:746, frequent)
- HAMP: HJV or HAMP-related hemochromatosis (ORPHA:79230, frequent)
- HESX1: Kallmann syndrome (ORPHA:478, occasional)
- HEXB: Sandhoff disease (OMIM:268800)
- HFE (homeostatic iron regulator): Symptomatic form of HFE-related hemochromatosis (ORPHA:465508, occasional)
- HIVEP2: intellectual developmental disorder, autosomal dominant 43 (OMIM:616977, 2/6)
- HJV: HJV or HAMP-related hemochromatosis (ORPHA:79230, frequent)
- HLA-B: Giant cell arteritis (ORPHA:397, occasional); Takayasu arteritis (ORPHA:3287, frequent)
- HLA-DQB1: multiple sclerosis (OMIM:126200)
- HLA-DRB1: Giant cell arteritis (ORPHA:397, occasional); Diffuse cutaneous systemic sclerosis (ORPHA:220393, frequent); multiple sclerosis (OMIM:126200)
- HMBS: acute intermittent porphyria (autosomal dominant) (OMIM:176000)
- HNRNPA2B1 (heterogeneous nuclear ribonucleoprotein A2/B1): oculopharyngeal muscular dystrophy 2 (OMIM:620460, 1/1); inclusion body myopathy with early-onset Paget disease with or without frontotemporal dementia 2 (OMIM:615422)
- HNRNPK: Neurodevelopmental disorder-craniofacial dysmorphism-cardiac defect-skeletal anomalies syndrome due to a point mutation (ORPHA:453504, occasional); Neurodevelopmental disorder-craniofacial dysmorphism-cardiac defect-skeletal anomalies syndrome due to 9q21.3 microdeletion (ORPHA:352665, occasional)
- HS6ST1: Kallmann syndrome (ORPHA:478, occasional)
- HSPG2: Schwartz-Jampel syndrome type 1 (OMIM:255800); Schwartz-Jampel syndrome (ORPHA:800, occasional)
- IARS2: Leigh syndrome (ORPHA:506, occasional)
- IBA57: Multiple mitochondrial dysfunctions syndrome type 3 (ORPHA:363424, frequent)
- IFIH1 (interferon induced with helicase C domain 1): Singleton-Merten syndrome 1 (OMIM:182250)
- IFRD1: Spinocerebellar ataxia type 18 (ORPHA:98771, very frequent)
- IL12B: Takayasu arteritis (ORPHA:3287, frequent)
- IL17RD: Kallmann syndrome (ORPHA:478, occasional)
- IRAK1: Pediatric systemic lupus erythematosus (ORPHA:93552, occasional)
- IRF2BP2: Acute promyelocytic leukemia (ORPHA:520, frequent)
- IRF4: Whipple disease (ORPHA:3452, occasional)
- IRF5: Diffuse cutaneous systemic sclerosis (ORPHA:220393, frequent)
- ISCU (iron-sulfur cluster assembly enzyme): hereditary myopathy with lactic acidosis due to ISCU deficiency (OMIM:255125)
- ITGA7: congenital muscular dystrophy due to integrin alpha-7 deficiency (OMIM:613204, 3/3)
- KCNJ11 (potassium inwardly rectifying channel subfamily J member 11): DEND syndrome (ORPHA:79134, frequent); Autosomal dominant hyperinsulinism due to Kir6.2 deficiency (ORPHA:276580, occasional)
- KCNJ2: Andersen-Tawil syndrome (ORPHA:37553, obligate)
- KCNJ5: Familial hyperaldosteronism type III (ORPHA:251274, occasional); Andersen-Tawil syndrome (ORPHA:37553, obligate)
- KIF1A: hereditary spastic paraplegia 30B (OMIM:620607, 9/11)
- KLHL40 (kelch like family member 40): nemaline myopathy 8 (OMIM:615348, 29/29)
- KLHL41: nemaline myopathy 9 (OMIM:615731)
- KRAS: Noonan syndrome (ORPHA:648, very frequent)
- KRIT1: Familial cerebral cavernous malformation (ORPHA:221061, frequent)
- KY: myofibrillar myopathy 7 (OMIM:617114, 4/4)
- L1CAM: X-linked complicated corpus callosum dysgenesis (ORPHA:1497, frequent)
- LAMA2: Laminin subunit alpha 2-related congenital muscular dystrophy (ORPHA:258, very frequent); congenital merosin-deficient muscular dystrophy 1A (OMIM:607855, 9/9)
- LAMB2: Synaptic congenital myasthenic syndrome (ORPHA:98915, occasional)
- LAMP2: Danon disease (ORPHA:34587, frequent); Danon disease (OMIM:300257, 10/10)
- LARGE1: Walker-Warburg syndrome (ORPHA:899, very frequent)
- LEMD2: Marbach-Rustad progeroid syndrome (OMIM:619322, 1/2)
- LGI1: developmental and epileptic encephalopathy 121 (OMIM:621475, 4/5)
- LIMS2: autosomal recessive limb-girdle muscular dystrophy type 2W (OMIM:616827)
- LIPE: LIPE-related familial partial lipodystrophy (OMIM:615980, 1/3)
- LMNA: Emery-Dreifuss muscular dystrophy 3, autosomal recessive (OMIM:616516)
- LMNB1: Adult-onset autosomal dominant leukodystrophy (ORPHA:99027, frequent)
- LMOD3: nemaline myopathy 10 (OMIM:616165, 21/21)
- LPIN1: myoglobinuria, acute recurrent, autosomal recessive (OMIM:268200, 8/8); Genetic recurrent myoglobinuria (ORPHA:99845, very frequent)
- LRP12 (LDL receptor related protein 12): amyotrophic lateral sclerosis type 28 (OMIM:620452, 1/10); oculopharyngodistal myopathy 1 (OMIM:164310, 1/1)
- LRP4: congenital myasthenic syndrome 17 (OMIM:616304, 1/1)
- LRPPRC: Congenital lactic acidosis, Saguenay-Lac-Saint-Jean type (ORPHA:70472, frequent)
- LRRC7: autosomal dominant intellectual developmental disorder 77 (OMIM:621415, 1/1)
- LYRM7: mitochondrial complex III deficiency nuclear type 8 (OMIM:615838, 4/6)
- LYST (lysosomal trafficking regulator): Chédiak-Higashi syndrome (ORPHA:167, occasional); Chediak-Higashi syndrome (OMIM:214500)
- LZTR1 (leucine zipper like post translational regulator 1): Full schwannomatosis (ORPHA:93921, occasional); Noonan syndrome (ORPHA:648, very frequent)
- MBTPS1: cataract, alopecia, oral mucosal disorder, and psoriasis-like syndrome (OMIM:621252, 1/1)
- MDGA2: developmental and epileptic encephalopathy 122 (OMIM:621608, 4/6)
- MDH2: developmental and epileptic encephalopathy, 51 (OMIM:617339, 3/3)
- MECR: MEPAN syndrome (ORPHA:508093, occasional)
- MFF: MFF-related encephalopathy due to mitochondrial and peroxisomal fission defect (ORPHA:485421, frequent); encephalopathy due to defective mitochondrial and peroxisomal fission 2 (OMIM:617086, 3/3)
- MLX: Takayasu arteritis (ORPHA:3287, frequent)
- MMUT: methylmalonic aciduria due to methylmalonyl-CoA mutase deficiency (OMIM:251000, 63/266)
- MPV17: mitochondrial DNA depletion syndrome 6 (hepatocerebral type) (OMIM:256810, 5/9)
- MPZ: Charcot-Marie-Tooth disease type 1B (ORPHA:101082, very frequent); neuropathy, congenital hypomyelinating, 2 (OMIM:618184, 1/1)
- MRAS: Noonan syndrome (ORPHA:648, very frequent)
- MRPL12: combined oxidative phosphorylation deficiency 45 (OMIM:618951, 1/1)
- MSTO1: mitochondrial myopathy-cerebellar ataxia-pigmentary retinopathy syndrome (OMIM:617675)
- MT-ATP6: Mitochondrial DNA-associated Leigh syndrome (ORPHA:255210, frequent); Isolated ATP synthase deficiency (ORPHA:254913, frequent)
- MT-ATP8: Kearns-Sayre syndrome (ORPHA:480, occasional); Isolated ATP synthase deficiency (ORPHA:254913, frequent)
- MT-CO1: MELAS (ORPHA:550, very frequent); Genetic recurrent myoglobinuria (ORPHA:99845, very frequent)
- MT-CO2 (mitochondrially encoded cytochrome c oxidase II): MELAS (ORPHA:550, very frequent)
- MT-CO3: MELAS (ORPHA:550, very frequent); Genetic recurrent myoglobinuria (ORPHA:99845, very frequent)
- MT-ND1: Isolated complex I deficiency (ORPHA:2609, very frequent); Mitochondrial DNA-associated Leigh syndrome (ORPHA:255210, frequent); MELAS (ORPHA:550, very frequent)

Identifier: HP:0001324
Synonyms: Muscular weakness
Parent terms: is a Abnormal muscle physiology
Child terms with annotated genes: Neck muscle weakness (91); Bulbar palsy (36); Poor head control (251); Distal muscle weakness (245); Progressive muscle weakness (92); Generalized muscle weakness (122); Limb-girdle muscle weakness (85); Axial muscle weakness (54); Fatigable weakness (111); Limb muscle weakness (364); Proximal muscle weakness (276); Scapuloperoneal weakness (4); Weakness of muscles of respiration (120); Intercostal muscle weakness (11); Abdominal wall muscle weakness (17); Diaphragmatic weakness (18); Muscle flaccidity (14); Facial palsy (185); Weakness of orbicularis oculi muscle (2); Cold paresis (1); Ankle weakness (6)
